Organism: Mus musculus (genes given as human orthologs)
Source: Harmonizome dataset MPO Gene-Phenotype Associations
Set type: phenotype
Association: gene-phenotype associations from phenotyping studies of knockout mice
Measurement: association by various assays depending on phenotype

Genes (3):
PHOX2B RET ZIC2

Gene list: abnormal enteric neural crest cell morphology
any structural anomaly of the neural crest cells that arise predominantly from the vagal region of the neural tube (vagal neural crest), adjacent to somites 1-7 and migrate rostro-caudally along the gastrointestinal tract to form two ganglionated plexuses of neurons and glial cells that comprise the enteric nervous system (ENS); a smaller proportion of ENCCs come from the sacral neural crest, caudal to somite 28, and migrate caudo-rostrally to colonize the distal gut; neural crest cells are termed enteric neural crest-derived cells upon entering the foregut at E9-9.5 in mice (after 4 weeks gestation in humans) (Mammalian Phenotype Ontology, MP_0013001)
Link: http://www.informatics.jax.org/searches/Phat.cgi?id=MP:0013001
